# GO0045725 positive regulation of glycogen biosynthetic process

Organism: Homo sapiens
Source: miEAA, miRWalk GO mature

microRNAs (47):
hsa-let-7a-5p, hsa-let-7b-5p, hsa-let-7e-5p, hsa-miR-103a-3p, hsa-miR-124-3p, hsa-miR-125b-5p, hsa-miR-126-3p, hsa-miR-1296-5p, hsa-miR-143-3p, hsa-miR-145-5p, hsa-miR-148a-3p, hsa-miR-149-3p, hsa-miR-149-5p, hsa-miR-150-5p, hsa-miR-152-3p, hsa-miR-184, hsa-miR-185-5p, hsa-miR-193b-3p, hsa-miR-196a-5p, hsa-miR-197-3p, hsa-miR-21-5p, hsa-miR-217-5p, hsa-miR-223-3p, hsa-miR-26b-5p, hsa-miR-27a-3p,
hsa-miR-302a-3p, hsa-miR-302b-3p, hsa-miR-302c-3p, hsa-miR-302d-3p, hsa-miR-320a-3p, hsa-miR-335-5p, hsa-miR-33a-5p, hsa-miR-374b-5p, hsa-miR-378a-3p, hsa-miR-423-3p, hsa-miR-451a, hsa-miR-484, hsa-miR-615-5p, hsa-miR-7-5p, hsa-miR-708-5p, hsa-miR-744-5p, hsa-miR-877-3p, hsa-miR-877-5p, hsa-miR-92a-3p, hsa-miR-93-5p, hsa-miR-96-5p, hsa-miR-98-5p
